# axonemal central apparatus assembly

Organism: Gallus gallus
Source: Gene Ontology annotations
Aspect: biological process
Evidence codes: IBA biological aspect of ancestor; IEA electronic annotation

The aggregation, arrangement and bonding together of a set of components to form an axonemal central apparatus.

Genes annotated directly (4):
- SPAG17 (sperm associated antigen 17): involved in, IBA
- HYDIN (HYDIN, axonemal central pair apparatus protein): involved in, IBA
- DNAJB13 (DnaJ heat shock protein family (Hsp40) member B13): involved in, IEA
- MAATS1 (MYCBP associated and testis expressed 1): involved in, IEA

Identifier: GO:1904158
Synonyms: axonemal central apparatus formation
Parent terms: is a cellular component assembly; part of axoneme assembly
